Organism: Homo sapiens
Source: Enrichr library PFOCR Pathways 2023
Set type: genes read from a pathway figure of a published paper
Resource: https://pfocr.wikipathways.org/

Genes (13):
CA1, CDH1, HDAC3, ID1, IL6, LEF1, NR1I3, PLP2, SIK1, TCF4, TWIST1, ZEB1, ZEB2

Gene set: PMC7423983 F3
Study: PMC7423983
